# FOXD2 (forkhead box D2)

Organism: Homo sapiens
Source: ChEA3 tissue library, lymphatic
Content: genes co-expressed with the factor in samples of this tissue

Co-expressed genes (300):
OSBPL7, RUNX3, MED15, TRIM62, RP11-564D11.3, RP11-686D22.10, FTH1P22, ABHD17A, TBX21, RNF166, TRAV24, CST7, RTP5, HCG4, WNT1, TRAV27, GZMM, TRBV6-8, SLC7A5, TRBV10-2, FYN, TRAV35, TRBV10-1, ZFP36L2, TATDN2P2,
ATG2A, CTB-127M13.1, BTN3A1, ZFYVE28, TRAV3, DUSP2, ASTL, GMEB2, CCL5, BTN3A3, TRBV6-3, RASA3, JOSD1, RP13-93L13.1, CD7, RP11-274B21.4, TSEN54, ITPRIPL1, FCHSD1, PNMA3, PRKXP1, RPS2P5, IGLV3-13, NRBF2P2, AC004985.12,
AC006449.1, AC006449.2, SPOCK2, KRT17P8, ATP1A3, TGFB1, TRAV6, RP11-550F7.1, NLRP1, BCL9L, FCRL6, U82670.9, SIGLEC18P, ORAI1, RP11-261C10.7, CNOT6L, TSSK6, TRAV25, MYBL1, S1PR5, TRAF1, NTNG2, MAGEE1, TRBV7-9, BICDL1,
PIK3R1, GZMH, TRBV7-6, TRAV20, RP11-110I1.5, ATG16L1, DGKZ, PBXIP1, JMJD7-PLA2G4B, SUN2, PIANP, RASA4CP, ZDHHC18, DTHD1, IGLV3-12, PCNX3, ZNF831, LPIN2, STX16-NPEPL1, KIF21B, TATDN2, GZMK, UCP3, PRSS53, EGR4,
SMIM35, RP4-669L17.8, HCG4P3, IL17C, RP11-475C16.1, BICD1P1, KHNYN, GLIS1, KB-1572G7.5, FHIP1B, CLIP4, DRD3, C2CD2L, TRAV14DV4, CALY, RASAL3, FAM131B, COLGALT2, POM121B, METRNL, MIGA2, CSNK1G2, RP11-1094M14.8, CD6, KLRC4,
C21orf140, TSC22D4, TPT1P7, CD8A, POFUT2, WNT10B, NLRC5, EDARADD, LOC440461, MCL1, TRBV25-1, SYTL3, ANKRD13D, SLA2, TSC22D3, CCL3L3, XPC, PRR7, MAN2B2, RP11-958N24.2, RP11-326C3.16, SH2D2A, TRBV2, CBY3, DGKQ,
TRBV7-8, TRAV1-2, CTA-963H5.5, ZNF80, SOD1P3, RP11-1070B7.2, SLC75A1, TRAPPC10, KDM2A, PCNX2, PIK3IP1, MEN1, AGAP2, TEX56P, RP11-114H7.1, RP11-779O18.2, AC000078.5, MLLT6, ALOX12, MOGS, BTG1P1, NFATC2IP, TRBV6-1, POLG, CD5,
SNPH, TEKTIP1, CC2D1B, TNFAIP3, ITK, RP11-603B24.2, BRD1, NISCH, GFI1, TRAV10, SFI1, TRAV21, ZBTB40, NCDN, TBKBP1, SPATA2, JUND, TAP2, CNNM3, IL7R, AC093162.5, PARP8, AKR1D1P1, CTDP1, CREBZF,
TTC16, ZDHHC20P1, NTN5, TMEM181, CCDC88C, ZNF628, ABHD16B, HCG4P5, PDZD4, C2CD4D, PRM3, HLA-F, CDC25B, LAG3, ZC3H18, MINK1, IFFO2, TRAV19, SYNGAP1, WIPF1, C4orf50, TRAV38-1, SNAI3, HCG4P11, EHD1,
SNRNP200, BRD9, PRELID3BP4, NPIPA5, PDE3B, ZNF783, PTGER4, MATK, SEC24C, BEST4, TRBV6-4, HMGB3P24, TRBV7-3, VSIG8, CLSTN1, AKNA, PIP4K2A, CDHR1, ASXL1, PSTPIP1, GPR155, TRIM66, GALNT10, SLFN14, KRT18P39,
SOCS1, KCTD13, TRAV8-4, TRAV17, TRERF1, FAM78A, DCAF15, MAP3K10, IMPDH1P10, FGFBP2, PITPNC1, RP4-816N1.8, RAVER1, CTC-575D19.1, RPL4P1, RINL, CCNI2, C17orf100, DIP2A, FAM229A, DUSP8, LMF2, RETREG2, ETS1, PLCXD2,
DIAPH1, SIGIRR, DOC2GP, RP3-403A15.5, JADE2, FBXW12, HSD17B1P1, POLRMT, ARHGEF1, TMEM63A, RP11-274B21.3, ZNF541, KIR2DS3, TMPRSS5, EOMES, PATL2, SRPRA, RP11-641C17.2, CTD-2235C13.1, MYPOP, ARL4C, RP11-335F8.2, PRH1-PRR4, P2RY8, AMIGO1
